GO term: oligosaccharide binding
Species: Rattus norvegicus
Database: Gene Ontology annotations
Description: Binding to an oligosaccharide, a molecule with between two and (about) 20 monosaccharide residues connected by glycosidic linkages.
Identifier: GO:0070492
Parent terms: is a carbohydrate binding
Child terms with annotated genes: disaccharide binding (4)
Aspect: molecular function
Evidence codes: IBA biological aspect of ancestor; IDA direct assay; IEA electronic annotation; ISO sequence orthology; ISS sequence or structural similarity

Genes annotated directly (11):
- Chid1 (chitinase domain containing 1): enables, IBA; ISO
- Colec11 (collectin sub-family member 11): enables, ISO
- Itln1 (intelectin 1): enables, IBA; IEA; ISO
- Lgals3 (galectin 3): enables, ISO
- Lgals5 (galectin 5): enables, ISO
- Loxl2 (lysyl oxidase-like 2): enables, ISS; ISO
- Mbl1 (mannose binding lectin 1): enables, IDA PMID:11850428
- Reg3g (regenerating family member 3 gamma): enables, IEA; ISO
- Sele (selectin E): enables, IBA; ISO
- Sell (selectin L): enables, ISS; IBA; ISO
- Selp (selectin P): enables, ISS; IBA; ISO

Further genes annotated to more specific terms (2):
Lgals1, Lgals12
